# irritable bowel syndrome

Organism: Xenopus laevis
Source: Alliance of Genome Resources disease annotations
Evidence codes: IEA electronic annotation

An intestinal disease that is characterized by chronic abdominal pain, discomfort, bloating, and alteration of bowel habits in the absence of any detectable organic cause.

Associated genes (8):
- bdnf.L (brain-derived neurotrophic factor L homeolog): marker via orthology, IEA based on BDNF (Hsa)
- bdnf.S (brain-derived neurotrophic factor S homeolog): marker via orthology, IEA based on BDNF (Hsa)
- cldn1.L (claudin 1 L homeolog): marker via orthology, IEA based on CLDN1 (Hsa)
- cldn1.S (claudin 1 S homeolog): marker via orthology, IEA based on CLDN1 (Hsa)
- htr3a.L (5-hydroxytryptamine (serotonin) receptor 3A, ionotropic L homeolog): implicated via orthology, IEA based on HTR3A (Hsa)
- htr3a.S (5-hydroxytryptamine (serotonin) receptor 3A, ionotropic S homeolog): implicated via orthology, IEA based on HTR3A (Hsa)
- rnf43.L (ring finger protein 43 L homeolog): implicated via orthology, IEA based on RNF43 (Hsa)
- rnf43.S (ring finger protein 43 S homeolog): implicated via orthology, IEA based on RNF43 (Hsa)

Identifier: DOID:9778
Synonyms: IBD; irritable bowel syndromes; Irritable Colon; mucous colitis
Parent terms: is a syndrome; is a functional colonic disease
